Gene set: REACTOME_IMMUNOGLOBULIN_MATURATION
Species: Mus musculus
Database: MSigDB 2026.2.Mm, Reactome pathways
Description: Immunoglobulin maturation
Exact source: R-MMU-9938026

Members (102):
Kif3b, Kif20a, Kif22, Dctn2, Dctn3, Rev1, Kif15, Tuba1c, Tuba4a, Actr1a, Ubc, Rfc4, Actr1b, Kif4, Kif5b, Tuba3b, H2-Eb1, Actr10, Mlh1, Klc2, Rab7, Tubb4a, Rev3l, Dync1li1, Tubb6,
H2-DMb1, Tuba1b, Ctss, Tubb4b, Tubb1, Kifap3, Rfc3, Rfc2, Ctnnbl1, H2-Eb2, Rfc5, Kif11, Kif3c, Ctsk, Pold2, Ctsb, Cenpe, Dync1li2, H2-DMa, Tubb2a, Ctsa, Apex2, Ctsl, Tubal3, Aicda,
Kif23, Tubb3, Dync1h1, Kif5a, Tuba1a, H2-Ob, Msh6, Ctsh, Dync1i1, Dctn6, Kif2a, Ctsc, Exo1, Kif2c, Rps27a, Dynll1, Klc4, Uba52, Ctso, Osbpl1a, Rfc1, Ctsf, Uba52rt, Ctsd, Ctse,
Msh2, Polh, Ubb, Tuba3a, H2-Oa, H2-Ea, Tubb2b, Dctn4, Dynll2, Kif18a, Kif2b, Pcna, Sptbn2, Klc1, Dctn5, Tuba8, Dctn1, Dync1i2, Kif3a, Mad2l2, Mcm3ap, Ifi30, Rilp, Pms2, Kif26a,
Racgap1, Klc3
